Organism: Arabidopsis thaliana
Source: Gene Ontology annotations
Aspect: biological process
Evidence codes: IBA biological aspect of ancestor; IDA direct assay; IMP mutant phenotype

Genes annotated directly (8):
- RXW8 (GDSL-like lipase/acylhydrolase superfamily protein): involved in, IDA PMID:38778102
- MCA1 (PLAC8 family protein): acts upstream of or within, IMP PMID:22422940 | involved in, IBA
- RBOHD (respiratory burst oxidase homologue D): acts upstream of or within, IMP PMID:22422940
- RBOH F (respiratory burst oxidase protein F): acts upstream of or within, IMP PMID:22422940
- WOL (CHASE domain containing histidine kinase protein): acts upstream of or within, IMP PMID:22422940
- AT1G10090 (Early-responsive to dehydration stress protein (ERD4)): involved in, IDA PMID:38778102
- VIP1 (VIRE2-interacting protein 1): acts upstream of or within, IMP PMID:25093810 | involved in, IBA
- MCA2 (PLAC8 family protein): involved in, IBA

GO term: osmosensory signaling pathway
The series of molecular signals initiated in response to osmotic change.
Identifier: GO:0007231
Synonyms: osmolarity sensing; osmolarity sensing signaling pathway; osmolarity sensing signalling pathway; osmosensory signal transduction; osmosensory signalling pathway; signal transduction during osmotic stress
Parent terms: is a intracellular signal transduction; is a cellular response to osmotic stress
